Dystonia
Homo sapiens, Harmonizome dataset DisGeNET Gene-Phenotype Associations

Link: https://www.disgenet.org/browser/0/1/0/C0751093
Set type: phenotype
Association: gene-phenotype associations curated from genetic association studies
Measurement: genetic association by data aggregation from genome-wide association and other genetic association studies

Genes (445):
AARS2, ABCB6, ACER3, ACOX1, ACSF3, ACTB, ACTL6B, ACY1, ADAR, ADCY5, ADH1C, AFG3L2, AIMP1, ALDH6A1, ALS2, ANO3, ANPEP, AP1S2, AP3D1, AP4B1, AP4E1, AP4M1, AP4S1, APOE, APTX,
ARFGEF2, ARSA, ARSG, ARV1, ARX, ATAD3A, ATCAY, ATM, ATP13A2, ATP1A2, ATP1A3, ATP2B4, ATP7B, ATXN1, ATXN2, ATXN3, ATXN7, ATXN8, AUH, B3GALNT2, B4GALNT1, BCAP31, BCS1L, BDNF, BSCL2,
C19orf12, C9orf72, CACNA1A, CACNA1B, CACNA1E, CACNA1G, CAMK2B, CAMK4, CAMTA2, CARS2, CASK, CASP3, CC2D1A, CDK13, CDKL5, CHMP2B, CHRNA2, CHRNA4, CIZ1, CKAP2L, CLIP1, CNTNAP1, COA6, COL4A1, COL6A3,
COQ8A, COQ9, COX10, COX15, COX20, COXFA4, CP, CRADD, CRBN, CRH, CSTB, CTC1, CWF19L1, CYB5A, CYB5R3, CYFIP2, CYP27A1, CYP2D6, CYP2U1, DBH, DBT, DCAF17, DCPS, DDC, DEGS1,
DHDDS, DHX30, DLAT, DLD, DLG3, DMXL2, DNAJC12, DNAJC13, DNAJC19, DNAJC6, DNM1L, DNTT, DPEP1, DRD1, DRD2, DST, EARS2, ECHS1, ECM1, EDC3, EEF1A2, EIF2B5, EIF4G1, EMC1, EMD,
EPRS1, ERCC6, EZR, FA2H, FARS2, FASTKD2, FBXO31, FBXO7, FERRY3, FLG, FMN2, FOXG1, FOXRED1, FRRS1L, FTL, FXN, GABBR2, GABRB2, GAD1, GAMT, GBA1, GCDH, GCH1, GCHFR, GCNA,
GDF10, GFM2, GIGYF2, GJC2, GLB1, GLUD2, GM2A, GNAL, GNAO1, GNB1, GPI, GRIK2, GRIN1, GRIN2B, GRM5, GSN, GTPBP2, HACE1, HCFC1, HIBCH, HLA-B, HLA-DQB1, HNMT, HPCA, HPD,
HPRT1, HSPA4, HSPA5, HSPA8, HTRA2, HTT, IFIH1, IREB2, IRF2BPL, JPH3, KAT6A, KCNA1, KCND3, KCNJ6, KCNQ2, KCNT1, KCTD17, KDM5B, KLHL14, KMT2B, L2HGDH, LGI1, LINS1, LIPT1, LIPT2,
LMAN2L, LRP2, LRRC7, LRRK2, LY6E, MAN1B1, MAPT, MARS2, MAT1A, MBOAT7, MCF2L, MCOLN1, MDH2, MECP2, MED23, MED25, METTL23, MICU1, MMADHC, MMUT, MPV17, MR1, MRE11, MRPS34, MT-ATP6,
MT-CO1, MT-CO2, MT-CO3, MT-CYB, MT-ND1, MT-ND2, MT-ND3, MT-ND4, MT-ND4L, MT-ND5, MT-ND6, MTFMT, MYO5A, MYORG, NADK2, NAXD, NDST1, NDUFA10, NDUFA12, NDUFA13, NDUFA2, NDUFA9, NDUFAF2, NDUFAF3, NDUFAF4,
NDUFAF5, NDUFAF6, NDUFB8, NDUFS1, NDUFS2, NDUFS3, NDUFS4, NDUFS7, NDUFS8, NDUFV1, NDUFV2, NELFE, NEUROD2, NHLRC2, NIF3L1, NKX2-1, NKX6-2, NMS, NPC1, NPC2, NR4A2, NSUN2, NUBPL, NUP62, OFD1,
OPA3, OPRM1, PANK1, PANK2, PARK7, PCCA, PCCB, PCDH12, PDE10A, PDE2A, PDGFB, PDGFRB, PDHA1, PDHX, PENK, PET100, PGAP1, PIGC, PIGP, PIGQ, PIK3R5, PINK1, PLA2G6, PLAA, PLEKHG2,
PLP1, PMPCB, PNKD, PNKP, PNPLA8, PNPT1, PODXL, POLG, POLR1C, POLR3A, POLR3B, POTEF, PRKN, PRKRA, PRRT2, PRSS12, PSAP, PSEN1, PTEN, PTS, QDPR, RAB11B, RAB12, RARB, RARS1,
RBBP6, RGS9, RHOBTB2, RNASEH2A, RNASEH2B, RNASEH2C, RSRC1, SAMHD1, SAR1A, SARS1, SATB2, SCN2A, SCN8A, SCNM1, SCO2, SCP2, SDHA, SDHAF1, SDHD, SERAC1, SETX, SGCE, SIK1, SLC12A5, SLC18A2,
SLC19A3, SLC20A2, SLC25A22, SLC25A42, SLC2A1, SLC30A10, SLC30A9, SLC39A14, SLC39A8, SLC45A1, SLC46A1, SLC6A3, SLC6A8, SLC9A6, SMUG1, SNCA, SNCAIP, SPR, SQSTM1, ST3GAL3, STN1, STXBP1, SUCLA2, SUOX, SURF1,
SYNJ1, SYT1, TACO1, TAF1, TBC1D24, TBCD, TBP, TECR, TFDP1, TH, THAP1, TIMM8A, TMEM106B, TNIK, TOR1A, TOR1AIP1, TOR1AIP2, TOR1B, TPI1, TPK1, TPP1, TRAF3, TRAPPC11, TRAPPC12, TRAPPC9,
TREM2, TREX1, TRIM8, TRIT1, TSEN2, TSEN34, TSEN54, TSFM, TSPEAR, TTBK2, TTC19, TTPA, TUBB3, TUBB4A, TUSC3, TXN2, UBA5, UBQLN2, UBTF, UCHL1, UFM1, UNC80, UPB1, UQCRQ, VAC14,
VAMP1, VCP, VPS11, VPS13A, VPS13C, VPS13D, VPS35, VPS37A, WARS2, WASHC4, WDR45, WDR73, XPA, YY1, ZC3H14, ZC4H2, ZFYVE9, ZNF142, ZNF292, ZNF415
